# NB69

Organism: Homo sapiens
Source: Harmonizome dataset DepMap CRISPR Gene Dependency
Set type: cell line
Association: gene-cell line associations by sensitivity of cell line to gene knockdown
Measurement: relative cell proliferation

cell line derived from Neuroblastoma Tumour (Cell Model Passports, SIDM00244)

Genes (1404):
PDLIM3 STOX2 FBXO8 KRTAP10-5 SEMA6A ENG PTPN14 ACVRL1 HERC1 PFN4 FAT1 MAP2 GEM MEX3D PRIMPOL LTBP1 HPR LRIG3 NKIRAS1 MYDGF DGKB DCUN1D1 ZP4 ALPG CCDC183
ASCL3 PARP15 ARSD FUOM CIDEA LILRB1 PTPN9 PSEN2 C1orf115 NETO1 MBIP CDC34 TUBB6 MAN1A1 DEGS2 MICAL3 RGS7 TRIML1 NQO1 TMPO CFAP96 SYCE3 KIF2B RAB3IL1 HDAC6
ZFAND2A ADH1B HHIP FXYD2 TSPEAR PIGG ZNF23 IL32 CLTRN PTRHD1 PUM3 SECTM1 MAP3K1 ZNF385B CD300C ZNF507 GPD2 GAREM2 RPS6KC1 HASPIN ZNF821 PSG3 PGAP2 QRICH2 C8A
CYBA ADAMTS8 LRRC23 PRELID2 RAP2B HAND1 CALCB SNAP47 PLEKHG5 C14orf180 MAPRE3 KRT74 KLHL12 C1orf35 NUP210 TENM3 TCEA2 PPP1R13B MOGAT1 TMEM214 HELT LIG4 B4GALT7 KCNB2 PIGF
ALOX12 SPTAN1 PANX1 ANKRD16 MPO SYCP2 APOB CACFD1 SOFU1 FXR1 SLC30A3 CCNG1 PPIG SBF1 GNAI3 TBX20 SH3PXD2B TOX2 LSM1 EPB41L3 CDH13 GPAA1 C1orf116 WDR19 SLC12A2
LAMP1 ACOT9 SPTBN1 HNRNPLL ADI1 SCIMP ADAMTS2 BTN2A1 PPP2R2B XDH OCM2 GOLGA3 PBX1 AGK CCDC179 NRIP2 TRIM41 RNF130 CCNJ MAB21L3 LY75 PHOX2A MPV17 KLHL10 DMTF1
PUM2 TOPAZ1 CDKN2AIP LHX2 INSYN2A VAMP3 PYY UBE2F UNCX TERT RNASEH2B C12orf43 IGFALS MIB2 RPS6KA2 TNFRSF14 RBPJL GLCE BCL2 ADO P2RY2 SGO2 ZHX1 HAND2 KLHL29
CFAP58 PHF6 GLRA3 ERCC6L2 PLA2G2A GTSF1 PDE6G OPN3 CHAD KBTBD2 C6orf120 PRSS3 MYSM1 LHX9 ST8SIA1 FIBCD1 FBXO15 ZC3HC1 MTHFSD PIGB ATP6V1C2 ACER1 ZNF714 FAM217B PCDHB16
EPHA4 ANKRD30B SELENOO MSANTD2 ADCY3 KIAA0930 BAZ2B CYP4V2 IL17C DEGS1 ISL1 CLIC3 KLHL20 INSYN2B HMX1 PDYN IMPG1 ABCA3 CDKN2B NUAK2 DELE1 PHC3 SLC25A29 FNDC4 CACNA1C
DNAJC18 HMMR NEIL1 ZNF707 CPSF4L NPFFR2 PIK3C2B APOH NUDCD2 TTC32 HS1BP3 PATL1 PROZ KNSTRN PELI2 NEO1 FNDC3A TDRD1 WDCP SUSD4 MCM9 USH1G GRK5 BTBD7 ZBTB18
AFF4 BLOC1S6 RHD AXL LRP2BP ARHGAP10 TESC DENND2B GCK DNASE1L2 RARRES1 AGBL5 HP1BP3 ATAD3A TSPAN9 SPEN SPRYD7 SLC35A4 RECQL TLX1 MORF4L1 ATAD2 GALNT14 ATP4A MEPE
DENND2C ITGB2 CPLX1 ZBTB14 TLE2 ZNF513 CAPN9 TNNI1 SLC35F6 HELZ ZNF76 ZBTB2 PYCR1 C4orf51 MTNR1B PREP STYX ZNF567 SHH POMC PP2D1 CORO1C WSB2 ESPN WRAP73
RBM34 CES1 MPLKIP SPG7 ZNF608 SORCS2 DRD3 SPINK1 GNG4 PLEKHM3 MCRIP1 SLC16A14 DRC1 CDHR3 RRP8 SDF4 NADK NID1 SPMIP5 C7orf57 GALNTL6 GABRB2 RUBCN EPHA8 NME3
ADAM19 ABLIM2 NOTUM DIP2A AOC2 EMILIN1 ORMDL3 GID8 DTNB MTNR1A PIGL GRIN2C ALLC NIPAL2 TRIM58 LAMB4 TMC2 IRS1 VAMP1 TRIP12 BEST1 SLIT3 FAM234B NTRK1 LCA5L
MCM8 EML5 SRR ITGBL1 SPECC1L CYGB SFXN3 TMEM145 ASPHD2 CCDC185 CWF19L1 TNIP2 P4HA2 KCNF1 INSL3 ZNF669 ZNF729 CHRNB1 CHRM2 GATA3 JAKMIP3 NLGN1 METTL26 GNL1 KAT14
PROX1 CCDC134 ZSCAN1 ATP4B FGF22 NDST1 PLB1 PLEKHS1 ZNRF3 CYREN BORCS8 LARP7 DPY19L4 ARFGAP1 ITFG2 LRRK2 SLITRK3 LRRC47 LBR ZNF699 CANX MMP23B SLC38A8 PAOX HCK
ABCA12 FBXO31 ATP8B2 KRTAP19-5 GALNT3 NANOGNB MEIS1 ABR TTC39B PIGU ANKRD37 SAMD7 PER2 BLOC1S2 NFE2L1 MZB1 H1-5 RER1 MYADML2 PARP1 NGLY1 LRRN2 FAM89A DYNLT4 PIM3
PRMT7 IRX1 MCRIP2 CTSC GRIP1 AARD ANKRD18A ZCCHC7 ODF2 CARD9 DOCK4 CRACR2A AP1M1 LTC4S HEATR5B SYCE2 TEX22 ZNF124 RGS9BP BRICD5 FASTKD1 RAB40AL KLRC2 GLP1R IFT56
BIN3 LMNB1 IQCF3 ZNF43 CLUH ZNF692 HERC2 USF1 EGR3 RNASE7 CAPN6 LMTK1 ALG12 FHL3 NOTCH1 TBX22 CENPO PRRC2C UNC5A PRSS37 HUS1B C11orf58 ANKAR ERGIC1 RDH14
CCDC110 DIPK1B TXNDC5 MAPK8IP3 PQBP1 EBAG9 PINX1 BMP6 ZFP57 TNFRSF25 RAB43 SLC12A9 IER5L GREM1 ITPRIP SLIT1 DDI2 TRAPPC10 BCL2L2 NUDT1 NRG2 CACNA1G RANBP9 GPX3 ASB9
ADRA1B LCOR PRKCE CHD1 PXMP2 PROP1 ADAM12 STK16 C1QTNF5 API5 SVIP ANKRD62 SPATA16 NEK10 CDC42BPA INPP5A SLC17A8 SWSAP1 ALKAL2 PXDC1 OSR2 PANX2 USP42 HBEGF RAB27A
MKRN2 NAALADL1 DTX1 SLC22A5 KDM5A C4BPB UCN ATP13A1 KRTAP13-4 ABCA9 IQSEC3 CPN1 CLDN3 GPC6 MXRA8 GYPA EXD3 TMEM184C NTPCR BEGAIN AKNAD1 MXRA5 NHLRC4 RHOT2 HID1
AP4B1 BRWD3 APEX2 SFTPA2 WASL TSN PUSL1 SANBR DYNC1LI2 TMEM120B ADGRG2 PRDM8 HIC1 DUS1L PXDN TIGIT HCN2 ZNF804A USP17L10 CLDND2 HOXB1 LCN6 CDC42EP5 PHYHIP CLCN4
LIN37 VIT NRP1 LHFPL5 INPP5B S1PR1 RBM44 NRROS RNF223 CLDN20 PRR18 CD63 SURF2 PIGC F11 GADD45B DUS3L TMTC2 ADD1 FAM110C MAP10 TRIM65 ARHGDIA PFKP TBC1D9B
OPN1LW PRL FKBP15 SIGLEC10 TNFRSF9 CUL4A TARS3 MBD3L1 SAFB CRYAA CBY3 SAR1A OGG1 MTMR4 CLIP3 PTGES3 ADGRD1 TRAM2 CCN2 STEAP3 COL20A1 IPO8 TTLL4 CHSY1 ZFHX3
SRD5A3 SPATA4 POLE4 ACSL1 LAMB3 ATE1 GARIN4 HPS6 PIGQ SNTB2 CSRP2 TRIB3 ZNF362 B3GNT1 OXNAD1 SMYD3 FNDC10 HLA-DRB1 PIGW SREK1 MC3R SOX21 ERCC1 DPYS FBF1
DUOX1 PSRC1 ELFN1 KRT24 ADGRF3 PAEP TDP2 MSX2 GRM1 TOGARAM2 ADM EXTL3 ATP2B2 ZNF625 CERKL PLCXD2 THBS2 DFFB ZSWIM8 TEX101 SLC39A9 VSTM2B HAGH SPATA3 ASB16
HDAC9 SEC14L5 PTPRE STMN3 GSTM4 XIRP1 CDX4 KIF15 POTED AKAIN1 LRP11 HPF1 CTRC SORCS1 SMAD1 MDM4 WNT10A A1CF BCL2L10 TOB2 WRAP53 TTC17 ZNF684 MESD VEGFC
KDM4A SAMD12 DHH KRTCAP3 AP1B1 IFNA16 MMP21 FBRSL1 RCBTB1 INSL4 GPR135 MED13L C10orf88 ACD UBE2T SLC4A1AP SNX17 TRPC6 TLCD2 C1QB FBXL15 PLXNA1 LMBR1 B4GALNT3 EFNA5
AFMID RNF208 ELAVL2 DISC1 XRCC4 SLITRK5 H4C4 DENND10 NEDD9 SH2D5 CYP2W1 ACAP3 RAD51B FANCD2 ADAM11 USP53 KRT25 OSBPL7 DSCAM SH3RF2 SLC45A3 SURF4 ANKS1A GMDS ZFHX4
USP32 PRR30 LRRN1 BCL2L12 RUNDC3A LRRC45 GAB2 LENEP CDK10 MSGN1 CCDC88C GRID2IP KDM4E BORCS5 CA1 TMUB1 TYW2 OGA LRTM1 OSGIN2 KMT2A CATSPER2 CHIC2 NOMO2 TGFBI
NFASC FBXO9 AACS GPT DOT1L MAF1 PI4K2A RGS14 HOXA10 CXCR5 KRTAP9-6 RNF224 TMEM278 EMP1 FBXW7 H4C1 SPRN CCDC166 CCDC136 NAIF1 B3GAT3 ESAM GPATCH3 LCN15 TLCD5
PIGV GATAD2B PASK GTSE1 DBNDD1 CENPU BAZ1B CBR3 SST MAFG STRN TRIM52 HNRNPF ALG8 TMEM200C MUC20 CIMIP4 NRARP FAM149A HYKK ENHO METTL21A CIRSR PCDHA10 ZC2HC1B
COMMD4 FAM186A STK32C CHRD NFKBIA TTC38 SFXN2 TCF15 PPM1G DPM1 H2BC14 BBLN PIERCE1 C8orf33 LEFTY1 DNAAF19 GRM7 ZNF783 PRDM2 SDK2 ZMYND11 MYCBPAP PPP1R26 BSPH1 DNAJC15
NKD2 SELENOT COPS7B TBC1D14 MAGEA4 HTT UFSP1 GPR157 CRAMP1 NRDC WSCD1 WDR89 LRRC3B LRCH3 SAMD11 ZFP14 RPH3AL BORCS6 CCL20 ASH1L ATP11C VWC2L APH1B KHK FXYD1
H4C7 ZNF829 LIPC DOLPP1 ESRRG HDLBP DHX35 TYW1 DSTN NAGA FURIN CTNND2 PROB1 RNASEH2A PCDHB7 DLK1 GIMAP2 TBC1D22A SHOC2 RILPL2 TNK1 EPHA10 POPDC1 EIF3K CSTF2T
ZNF414 DACH1 H4C6 ZZZ3 TP53I3 LGALS3BP ZNF619 ZCWPW1 NKX6-2 LAMTOR1 DCP2 KISS1 CENPQ GCKR NUP210L NKIRAS2 SASH1 ABTB3 ADAM8 CBLB MUC4 TENM1 FAM171A2 NCOR1 WBP2NL
DENND5B TNFRSF12A ARMC10 ASB13 MORN1 GJD3 MICALL2 RAB20 CDH5 ITLN2 KPNA2 MYT1L MPDU1 METTL22 LAMTOR5 SLX4 ERCC6L TKTL2 TRMT61B HLA-A CDRT15 PIGT GARIN3 SLC17A2 RNASEH2C
NSMF SLC36A1 NUSAP1 PPM1D COX4I2 C16orf90 NEURL1B PPP2R2C LAGE3 ARID4A FRAT2 KRT6B SMIM1 NLRP7 HSF5 RNF186 USP54 CEMIP2 CRELD2 UBE2B XG ITGA4 TAX1BP3 TRADD UBAP2L
KATNBL1 TUBB2B CAMK4 EMP3 FLRT3 ZDHHC5 ARHGAP20 EVC NLRP5 DIO2 DMAC1 FZD7 RERE CDK2AP1 SAMD14 PSME3 DNAAF5 ABHD17A SCRN2 SH3BP5L SLC1A4 NPHP4 EMD PLEKHA5 AZI2
GAD2 CCDC69 EXOG TUBAL3 SORD CH25H TCTN2 OCA2 ZNF622 PNRC1 LDB1 SRRD PIGO B3GALT6 DNAH14 PARP12 DCLK1 LRRC30 PLIN2 SLC6A19 ZNF324B TBC1D31 ENTR1 FICD SERPINB7
ENPP6 KCNG3 IER2 VOPP1 ZNF581 NONO CPLX2 AKAP1 ADRA2C PER3 TNFRSF18 OTUD5 SCLY APOC1 CAVIN2 KDM4B FMC1 CIBAR2 GML CCDC12 HK3 RNF185 FCRL3 FYTTD1 FKBP5
LCLAT1 RAD51AP2 SHKBP1 C2 GSTA4 ZFYVE27 GLI1 PPP2R5B FOXB1 DDX25 EDC4 ACSS3 RAD54B PSD ADAM20 CENPP DRICH1 CST1 TMX4 MYH10 CBR4 PSME4 GJC2 NSUN3 RMND5B
CIP2A SH3GLB2 THSD4 TPPP POM121 C19orf25 MAEA HEPHL1 HS3ST5 GMEB2 HSPA14 MAP1S FOXC2 SETD6 GALM BCL7A NOXO1 CDIN1 ARID5B LOXL2 CFAP46 NDUFS7 SLC25A10 GLYAT KCNH4
PGLS FRMPD1 PRRT3 EGFL8 TAAR6 SERPINA5 ATP10B GLT8D2 DPM2 ZNF517 GALNT7 CHD8 IFT27 C20orf202 BICDL2 PPM1E BDKRB2 FAAP100 PRSS57 RNASE4 SBSPON ZNF454 ASB15 MIER2 AJM1
ACTA2 FSTL3 IER5 HLF ANKRD30A SIRT7 HS2ST1 STK38 HEATR3 ADGRA3 POLE3 FGB CTC1 TMEM9B TRIM28 ARHGAP31 TMEM187 SOCS6 LIG1 GATAD1 FN3KRP CDH20 STT3A RPGRIP1 PRKAR1B
FANCI PMEPA1 DENND5A BNIP3L ANKRD33 KIR3DL2 PDE6D GZMM PANK3 BET1L RRBP1 RNF150 FZD8 TRIM38 D2HGDH EIF4E1B DNMT3A VCPIP1 SAMD4B TRIM56 DDA1 TRIM54 EPM2AIP1 RASGEF1C CEP120
DYNC1I1 SCRIB DIDO1 COL16A1 DMRTB1 EIF2D CYB561D1 MCU RBM33 EQTN POU3F4 GABRD TMT1B B3GALT1 TSKU TMEM18 SMAD3 ZNF425 THAP10 AMER3 KRT31 PROSER2 NAA38 STUM RGS22
WDSUB1 RUFY2 IQSEC1 KLHL42 CLPS MFAP3L PITPNM2 ATP5PO ZWILCH PARP6 FOXN2 RABGAP1 TEDC1 PIGK EPB41L2 ING2 VCF2 LSM14A DHTKD1 DPYSL2 NKX2-5 PRR15L HPSE2 PLG POSTN
PCDHGB7 FKBP9 TNFAIP2 DSCC1 RESP18 HHIPL1 RNF19A HRG MATR3 B3GALT4 KNG1 AGTRAP SLC33A2 UQCC3 ECEL1 TMEM255B EFHD1 CDS2 ZC3H7B BCAR1 FADS2 ZBTB45 PPME1 CATSPERE ITPKB
CTNS BDH1 TMED6 PPP1R18 PCDHA1 STARD4 PEX1 NFIB EFNA2 TXLNG MSL3 PDCD4 EFR3B EXOC2 GALR2 TGM6 DCAF15 XPNPEP1 DHX57 ICMT ENPP1 PNPO LMCD1 NSUN5 GH2
COL11A1 MRM2 WNT9B TMEM44 GLRX3 FYN TSPAN19 KLHL40 PAPLN CLPTM1 TRMT61A TRIM24 DEFB118 RASSF5 ANKHD1 ADRM1 STRIP1 SMIM29 PIGN DPM3 COL5A2 MPRIP CLEC4D ZP1 DDAH2
PDCL CHADL PANX3 SYCE1 RNASE3 ALK CDK20 KRTAP12-1 CEACAM19 PRLH MGAT3 TBX2 PATZ1 ZNF418 STXBP4 CHST13 TRMT6 FAM153A CNNM4 CCDC137 ZNF606 GATA4 SELP EED GPR142
B4GALT4 CRCT1 SMR3A ARL8A TSPAN31 PELI3 AKTIP BSDC1 PAQR4 SERPINF2 NINJ2 PHLPP2 GCAT IFT172 TIMP2 GMIP TYMP CCR10 SLC17A4 GSTM3 HPCAL1 ZNF311 MBLAC1 DUSP12 SLC52A2
BICD1 PPP1R14D ANK1 KLHL30 DNAJC10 PTP4A2 DBNL SLC30A2 KCTD20 DNAJC2 FNDC1 EGFR BRMS1 CYP2F1 ZSWIM5 ZNF658 ADRB1 PYCR3 SLC30A9 C11orf52 TMTC4 THAP5 ALKBH5 NT5M EPHX2
SZRD1 THOC6 SACK1G EFNA3 DOLK MGAT5B ITGB1 GDI1 NFAM1 UTS2R RASGEF1B ETNK2 ZNF397 SPATC1L TMEM229B DIP2C UBE2O CDK18 MOV10L1 RRAGC KLHL15 GLRA1 IQSEC2 VPS9D1 SERGEF
PARP16 ACTRT2 UBE3D SYNCRIP

Link: https://depmap.org/portal/cell_line/ACH-002083
